# adult hypophosphatasia

Organism: Mus musculus
Source: Alliance of Genome Resources disease annotations
Evidence codes: IEA electronic annotation; TAS traceable author statement

A hypophosphatasia that has material basis in a heterozygous or compound heterozygous mutation of the ALPL gene on chromosome 1p36.12.

Associated genes (1):
- Alpl (alkaline phosphatase, liver/bone/kidney): implicated, TAS (Alpl<Mhdabap020>) PMID:22527485; TAS (Alpl<Mhdabap32>) PMID:22527485; TAS (Alpl<Hpp>) PMID:17539739; 5 more | implicated via orthology, IEA based on ALPL (Hsa)

Identifier: DOID:0110913
Synonyms: mild hypophosphatasia
Parent terms: is a hypophosphatasia
